# ORM1

Organism: Homo sapiens
Source: miEAA, NPInter mature

microRNAs (15):
- hsa-miR-3184-5p
- hsa-miR-1197
- hsa-miR-3148
- hsa-miR-320c
- hsa-miR-3173-3p
- hsa-miR-26b-3p
- hsa-miR-320a-3p
- hsa-miR-466
- hsa-miR-640
- hsa-miR-590-3p
- hsa-miR-423-3p
- hsa-miR-320d
- hsa-miR-593-3p
- hsa-miR-573
- hsa-miR-320b
